Disease: Clouston syndrome
Species: Rattus norvegicus
Database: Rat Genome Database disease ontology annotations
Description: An ectodermal dysplasia that is characterized by abnormalities of the hair, nails, and skin, with the teeth and sweat glands being unaffected and that has material basis in heterozygous mutation in the GJB6 gene, which encodes connexin-30, on chromosome 13q12.
Identifier: DOID:14693
Synonyms: autosomal dominant hidrotic ectodermal dysplasia; Clouston's hidrotic ectodermal dysplasia; Clouston's syndrome; Clouston Hidrotic Ectodermal Dysplasia; ECTD2; ECTODERMAL DYSPLASIA 2, CLOUSTON TYPE
Parent terms: is a autosomal dominant disease; is a ectodermal dysplasia
Evidence codes: ISO sequence orthology; ISS sequence or structural similarity

Genes annotated directly (3):
- Eda (ectodysplasin-A): ISO from OMIA PMID:15500478
- Foxi3 (forkhead box I3): ISO from OMIA PMID:15771734
- Gjb6 (gap junction protein, beta 6): ISO from OMIM; ISO from ClinVar PMID:10471490; ISS from MouseDO
